Organism: Xenopus tropicalis
Source: Alliance of Genome Resources disease annotations
Evidence codes: IEA electronic annotation

Associated genes (9):
- mhc2-daa (major histocompatibility complex, class II, DA alpha): implicated via orthology, IEA based on HLA-DQA1 (Hsa)
- hmox1 (heme oxygenase 1): marker via orthology, IEA based on HMOX1 (Hsa)
- plat (plasminogen activator, tissue): marker via orthology, IEA based on PLAT (Hsa)
- ace (angiotensin I converting enzyme): implicated via orthology, IEA based on ACE (Hsa)
- cd86 (T-lymphocyte activation antigen CD86): implicated via orthology, IEA based on CD86 (Hsa)
- igf1 (insulin like growth factor 1): marker via orthology, IEA based on IGF1 (Hsa)
- agt (angiotensinogen): implicated via orthology, IEA based on AGT (Hsa)
- kng1 (kininogen 1): marker via orthology, IEA based on KNG1 (Hsa)
- pon2 (paraoxonase 2): implicated via orthology, IEA based on PON1 (Hsa)

Disease: IgA vasculitis
A hypersensitivity vasculitis that is characterized by purpura (purplish plaques), arthralgia, gastrointestinal upset, and/or glomerulonephritis, and may be related to increased immune response following an infection.
Identifier: DOID:11123
Synonyms: allergic purpura; Anaphylactoid Purpura; autoimmune purpura; Hemorrhagic Vasculitis; Henoch Purpura; Henoch-Schoenlein purpura
Parent terms: is a purpura; is a vascular hemostatic disease; is a hypersensitivity vasculitis
